Intracranial Arteriovenous Malformation
Homo sapiens, Harmonizome dataset DisGeNET Gene-Disease Associations

Link: https://www.disgenet.org/browser/0/1/0/C0007772
Set type: disease
Association: gene-disease associations curated from genetic association studies
Measurement: genetic association by data aggregation from genome-wide association and other genetic association studies

Genes (11):
VEGFA, EDN1, KRAS, ITGB5, ITGB1, IL6, ITGB3, NOTCH4, ITGAV, ENG, ACVRL1
